# Tissue migratory CD4+ T  cell (TMC), Undefined

Organism: Homo sapiens
Source: CellMarker 2.0
Tissue: Undefined
Condition: normal

Marker genes (5):
- CREM (cAMP responsive element modulator): experiment (PMID 31209336)
- PP1CB: experiment (PMID 31209336)
- YPEL5 (yippee like 5): experiment (PMID 31209336)
- LRRK2 (leucine rich repeat kinase 2): experiment (PMID 31209336)
- SELENOK (selenoprotein K): reported as SELK; experiment (PMID 31209336)

Papers: A cellular census of human lungs identifies novel cell states in health and in asthma. Nature medicine 2019 (PMID 31209336)
